ZNF285 (zinc finger protein 285)
Homo sapiens, ChEA3 tissue library, other lower GI

Content: genes co-expressed with the factor in samples of this tissue

Co-expressed genes (300):
EFCAB7, NSD3, PAPOLG, ZNF197, ACVR2B, CCNT2, GTPBP10, ZKSCAN1, THOC2, SCAF11, GPR180, N4BP2L2, RBM26, GPBP1, REST, ZFYVE16, RUFY3, TAS2R20, HECTD2, SUV39H2, ZNF260, MAP4K5, RAB2B, RFTN2, BCLAF1,
KTN1, TIGD7, MRPL42, ZNF354C, ETAA1, PTBP2, ZNF841, ZFP1, SENP6, RFX3, KLHL7, SAMTOR, SMARCAD1, USP33, ZNF37BP, EPM2AIP1, FEZ2, ZNF443, SMC6, CEP85L, SFPQ, ZNF84, PTAR1, ZBED8, ZNF33B,
WDR35, TSSK4, ORC2, UBXN7, DDX6, PRPF40A, ZMYM1, APPL1, TMTC3, ZMYM5, ZNF17, ICE2, APPBP2, ZNF670, ZNF680, TAS2R14, GYPE, FNBP1L, CCDC66, SP4, POLI, RUFY2, CARF, HAUS3, AC008914.1,
CLK4, HACE1, ZNF112, TIA1, MTX3, TRIM33, ZNF184, CHIC1, OTUD6B, SLC25A36, CRYZP1, BTBD8, AMMECR1, NEDD1, RP11-474D14.2, ALG10B, DCAF16, U2SURP, CATSPERE, TMEM106B, EIF4E, ALG6, SLC39A10, ZNF25, ZNF441,
DDHD2, XPO1, ZNF253, RBM41, ZNF572, CTDSPL2, RDX, CDH12P2, ZNF420, AEBP2, TRIM23, ZNF300, POT1, DZIP3, HOOK3, ZNF732, IFT80, SREK1, AC026348.1, DMTF1, MANEA, ZNF709, MAP4K3, PCNX4, ZNF624,
ZNF107, CERT1, PPIP5K2, ZNF287, DPY19L1P1, ZDHHC17, PUS7, HP1BP3, CTD-2561J22.2, ZNF180, ZNG1B, CACUL1, TASOR, ZNF510, ZNF326, ATRX, B3GLCT, ZNF227, TAF5, SLC30A6, MTMR7, THOC1, ZYG11B, TRPC1, CNOT7,
SPATA6, THAP12, ZFAND4, ASB4, DNTTIP2, ZC3HAV1L, HFM1, CEP83, STAM2, ERGIC2, ZNF780B, GNPDA2, MIB1, RASA2, RCHY1, PPP2R5E, UBE3A, ZBTB41, SNX14, JMY, MRE11, PAN3, DGKH, ZNF43, S100PBP,
BAG4, RP11-263K4.1, PIAS2, OXR1, CHML, TRUB1, CEP57L1, ZBTB33, VEZT, SMAD4, PHC3, MYSM1, ZNF117, RP3-382I10.7, NOXRED1, CTC-493P15.2, SNRNP48, ZNF627, UBN2, PTPN4, PAWR, PRPF39, RP11-313J2.1, MATR3, GPR85,
NUFIP2, SMAD5, PCM1, CNEP1R1, ARID4B, FAM76B, OR11A1, DCAF17, FBXO11, BRAF, UBA6, TAF1B, PCMTD1, TAF2, AACSP1, TUBE1, RANBP6, NKTR, ZFP28, CLHC1, PDE6C, RBBP8, SS18, TTC14, ZNF235,
ZNF621, RMP64, TOGARAM1, SNTB2, RP11-526D8.11, NAA16, ZNF24, SUZ12, MBTD1, PTPDC1, ODR4, KANSL1L, MIER1, RBAK, ZMYM2, GMPS, DNAJC21, PCMTD2, GPR137C, WDR5B, ZBTB24, G2E3, CBFB, FIGNL1, AC007000.10,
TRIM13, DPY19L2P1, MSS51, PDIK1L, CTAGE7P, DDX17, ZBTB37, CTD-2623N2.3, NUP54, CCDC14, FGFR1OP2, PHIP, DCUN1D4, CTC-325H20.7, MBLAC2, HAUS6, AC079753.4, PHF6, CASD1, CPSF6, KLHL28, CGGBP1, PYGO1, CCNT1, ZNF449,
CHORDC1, PIGN, ZBTB10, KIAA0586, RCBTB2, GCFC2, INTS2, CLOCK, SRSF10, KRIT1, KLHL9, CAPN7, PPP1R12A, FZD3, FAM13B, ZNF85, GTF2H2C_2, RWDD4, ZNF594, AKAP11, ZNF721, SMC5, MTMR9, TMED8, NAE1
